Disease: arrhythmogenic biventricular cardiomyopathy
Species: Danio rerio
Database: Alliance of Genome Resources disease annotations
Description: An intrinsic cardiomyopathy characterized by hypokinetic, non-dilated, fibrotic or fibrofatty replacement in both the left and right ventricular myocardium, with ventricular arrhythmias with left and right bundle branch block patterns.
Identifier: DOID:0070535
Synonyms: biventricular ACM
Parent terms: is a intrinsic cardiomyopathy
Evidence codes: TAS traceable author statement

Associated genes (1):
- pln1 (phospholamban 1): implicated, TAS (hu10742) PMID:34887420
